# interstitial cell of cajal

Organism: Homo sapiens
Source: Harmonizome dataset TISSUES Text-mining Tissue Protein Expression Evidence Scores
Set type: tissue
Association: protein-tissue associations from automated text-mining of biomedical literature
Measurement: association by text-mining

Pleomorphic cells having an oval nucleus and long, branching cytoplasmic processes that interlace with processes of adjacent cells, interspersed between the circular and longitudinal muscle layers of the gastrointestinal tract and in the smooth muscle of the esophagus; they are thought to act as pacemakers. (BRENDA Tissue and Enzyme Source Ontology, BTO_0003914)

Genes (55):
PDGFRA KIT ANO1 VSIG4 SMYD3 RRAD PSMD10 GNPTAB MT1G CD34 CDH17 MIR22 L1CAM CA10 ETV1 ROBO1 MYLK3 TFPI2 CAPNS1 NEFL CD151 NOL3 NOTCH1 CDH1 PTK7
NF1 NPR3 RUNX3 GLI2 SFRP1 NOTCH2NLA NOTCH2 AMBP STAT3 PTS NOTCH3 CXCL5 F2RL1 CDK6 DKK1 NOTCH4 GJA1 SDC1 CXCL12 AKT1 ANXA1 GLI1 NPPC ANXA2 BECN1
CALR DNMT1 CD163 CALD1 CXCR2
